# resistance to chemicals: increased (bleomycin A5)

Organism: Saccharomyces cerevisiae S288C
Source: Saccharomyces Genome Database phenotype annotations

Genes whose perturbation gives this phenotype (5):
- AGP2 (Agp2p): null, systematic mutation set, >1000-fold more resistant than wt PMID:14871844; null, classical genetics PMID:15855155; null, classical genetics PMID:19767828
- BRP1 (Brp1p): null, systematic mutation set, >1000-fold more resistant than wt PMID:14871844; null, classical genetics PMID:15855155
- FES1 (Hsp70 nucleotide exchange factor FES1): null, systematic mutation set, >500-fold more resistant than wt PMID:14871844; null, classical genetics PMID:15855155
- PTK2 (protein kinase PTK2): null, systematic mutation set, >500-fold more resistant than wt PMID:14871844; null, classical genetics PMID:15855155
- SKY1 (serine/threonine protein kinase SKY1): null, systematic mutation set, >1000-fold more resistant than wt PMID:14871844; null, classical genetics PMID:15855155

Parent terms: is a resistance to chemicals: increased
